# NRK (Nik related kinase)

Organism: Homo sapiens
Source: KEA3, GTEx.coexp library
Content: genes co-expressed with the kinase across GTEx samples

Co-expressed genes (300):
MEX3A, GSTM2, KIAA1958, ARMH4, SIMC1, RARRES2, LINC02102, PBX3, CNPY4, GOLGA6L4, PABIR3, MCOLN3, GXYLT2, PRMT9, SIGLEC16, FAM153B, NAXD, SLC40A1, ZNF503-AS2, LINC01659, TRIM24, DIO3OS, TTC28, UROD, TBC1D4,
TXLNG, ZNF275, FBXO21, VSTM4, IGDCC4, ZNF765, PRDM5, TRUB1, UBE2I, GASK1B-AS1, MMP21, NR2F2, DET1, EML5, MMP23B, FDXR, ZNF836, GALM, RMDN2, KLHDC8B, HNRNPA0, GLI2, PABPC5, UBE2Q2P1, PHF6,
CYB561A3, LINC02021, SNCAIP, PDGFD, TENM4, NYNRIN, ZBED10P, SLC23A2, BABAM2, ZMYM3, FPGS, CDAN1, TBX3, PEG3, MSI2, PCOLCE-AS1, WIPF3, TMEM221, IGSF10, SOAT1, CTNNAL1, C8orf33, ROBO3, TCEAL9, PARP11,
ZNF491, LPAR4, IGFBP5, LEMD1-AS1, HELQ, CYP11B1, RPL5, MRPL49, MCC, TSHZ3, MEG3, LINC02126, CFAP418, HSD3B2, AFAP1-AS1, PCDHGB6, RPL10, TCEAL4, TBC1D8B, LINC01391, GATA6, BAMBI, CXXC1P1, CTPS2, TBC1D19,
CCN3, CDKN1C, RWDD4, RDX, TARID, ELP1, SGCE, MCF2, ZNF559, WASIR1, SUPT3H, WFIKKN2, SLC25A17, INHA, ANGPTL5, LHX9, HS3ST1, DDB1, SLC16A2, TSHZ2, NCBP2L, CCDC8, MAP3K15, MGARP, NR5A1,
KCNQ1OT1, SCARB1, PPT2, BNC2-AS1, CSDC2, MED12, PROK1, COL16A1, MSH6, HOXD4, NHLRC4, PCED1B, LINC00887, WHRN, LINC01262, STT3B, ZNF503, CRIPTO3, CYP11A1, ESR2, SMARCA1, CLSTN2, KCNJ5, CPZ, KAT2A,
FOXL2NB, AMHR2, FOXL2, ASIP, USP51, METAP1D, SAT2, GREB1, PCDHB5, TRIB2, EPCIP, CYP17A1, ECEL1, ALKAL2, EPHX1, ZNF66, CDK15, ARX, KLHDC8A, UNC119B, VLDLR-AS1, NKAPP1, DM1-AS, KCNK3, LINC01778,
MIR497HG, NR2F2-AS1, LINC01359, ZNF665, GNS, NECAB3, MINAR1, SIGLEC11, MDK, CREBL2, ZIM2, GSTA4, TTC8, RPL3, RAB34, RPS3, SMS, POLDIP3, CILK1, GALNT10, VLDLR, CYP21A2, ZNF737, TMEM98, TMEM8B,
AS3MT, OBSL1, ZNF618, AKR1B1, GSTM5, ZFTA, LINC02476, MORC4, GASK1B, SCML2, PDGFRA, HNRNPA1, MORF4L2, TCEAL1, RPL13A, RGN, KLHL4, COMMD6, PLBD2, DUBR, SNHG32, TMEM138, RPL13, BTNL2, NR0B1,
PPIAP46, ADRB3, ADAMTS16, LINC01852, SNORA26, BST2, STAMBPL1, CYB5B, WT1-AS, MAP3K5, LRRC17, SPACA6, CCDC194, RBP1, NBPF1, C7, FSHR, COPG2, PLEKHA5, FKBP7, CPSF6, AQP11, RBBP7, SYTL4, ACSM3,
DLK1, KLF3-AS1, BNC2, LINC01502, NINL, CRIPTO, H3-7, ZNF660, EEF2, MTRNR2L4, SLC16A9, ABCB1, CDH23, ARMCX4, PWWP3B, BAHD1, ZNF641, STAR, SLC8B1, ZNF616, HOXD3, ING2, UBXN8, ALMS1P1, C1QTNF1-AS1,
TMEM150C, RYK, CDK9, HEMK2, LINC02691, CDH11, CCDC170, ST3GAL4, KCNMB2, LINC01807, ZNF280A, CRYGD, C2CD2, DVL2, LONP1, FBXL7, ZNF626, TRMT112, ZSWIM5, RASL11B, NFATC4, ST13, RPS8, ZNF286A, ALAS1
